# ztf-4 (RRM domain-containing protein)

Organism: Caenorhabditis elegans
Source: ChIP-Atlas target genes
Method: ChIP-seq peaks within 1 kb of the transcription start site, averaged over public experiments; at most 1,000 genes are listed

Genes ranked by mean peak score (1000):
frm-5.2, C26H9A.3, rpl-3, C55C3.8, cdc-48.1, rpl-35, rpl-15, K11H12.8, K11H12.1, tasp-1, rnf-113, K01G5.10, rpl-18A, cyc-2.1, Y17G9B.5, cox-5A, egg-5, ska-3, rps-12, rps-3A, ifet-1, trf-2, Y80D4G.2, ins-13, ZK1248.17,
H41C03.3, set-21, rpl-7A, clec-9, rpl-12, lin-54, iff-2, F54C9.14, eelo-2, cbp-1, puf-9, atat-2, Y57G11C.8, C06A1.6, ufbp-1, tag-340, nhl-2, cmtr-1, his-37, C50F4.6, set-16, drr-2, gpap-1, scpr-1, rps-19,
hsr-9, W09C5.12, rps-20, ekl-4, Y62E10A.3, F39E9.14, wwp-1, icd-2, Y57G11C.1130, epg-9, mog-4, serp-1.1, T27A8.7, ntl-11, mdt-26, ift-43, fut-3, rps-28, Y41D4B.4, Y105C5A.1272, Y105C5A.1268, eif-3.C, ttc-7, ddp-1, mcrs-1,
atp-1, cct-8, Y55F3AR.2, K08F11.1, rpl-11.2, sec-61.G, F32D8.13, eel-1, fbxb-58, spcs-3, K12H4.5, K12H4.3, mig-5, cct-1, ins-39, trap-3, sec-61.B, F32D8.7, bet-2, pqn-51, K11D12.14, gmps-1, cap-2, tim-1, cox-6B,
Y75B8A.23, nduc-2, Y71H2AM.20, wip-1, larp-1, rab-18, par-2, kbp-4, F36A2.7, nra-2, lin-53, nlp-4, F59C6.18, bag-1, C34C12.8, ndk-1, Y71A12B.12, cert-1, lgg-2, eef-2, clsp-1, rpa-2, F09E10.1, fust-1, sre-47,
mif-4, ipla-6, agt-2, F09E5.3, K08D8.6, K08D8.1, eef-1G, ctf-4, fbxa-75, mig-38, F40F11.3, lin-9, ikke-1, R107.2, tra-3, dld-1, nspg-9, sco-1, C01F1.6, wapl-1, htz-1, rps-15, rfc-4, eef-1A.1, F36A2.9,
Y18D10A.4, tub-2, Y71G12A.5, rpb-11, W01G7.4, epg-7, lam-1, W03F8.4, vps-32.1, malt-1, icd-1, ceh-38, C56C10.7, nrde-2, atad-3, egas-1, rpl-22, ify-1, sec-15, C28G1.2, ntl-2.1, fbxl-2, E01G4.3, osm-11, Y8A9A.2,
vig-1, F17E5.2, pqn-27, tba-2, C47B2.2, lig-4, akap-17A, clk-2, C07H6.2, rsl-24D1, T28B8.1, F48A11.4, egl-30, C53H9.4, hsp-90, C47E8.4, C47E8.11, rsp-2, rsp-1, snr-4, rml-4, chd-7, hat-1, M03C11.3, clc-23,
Y39B6A.43, set-4, F07H5.13, epn-1, nurf-1, nhr-49, dsb-2, F26H11.4, rpn-3, hsp-110, srh-246, scpl-3, pfd-1, F01G4.6, tmem-107, rps-26, hmg-1.2, sqd-1, plrg-1, Y57G11C.22, tba-1, cox-5B, pdhk-2, rgs-8.2, vps-37,
rps-10, tmem-39, kin-14, adss-1, F08G2.5, Y54G11A.2, rgs-8.1, dnsn-1, C24H12.4, uggt-1, dnj-13, F54D5.9, B0284.3, let-70, klc-1, atg-7, F59A6.11, rps-24, cnk-1, klp-6, lgg-1, mtm-3, rbc-2, ZC506.1, ndua-8,
Y54F10AM.15, T26A8.4, pdtf-1, imb-3, spc-1, F02E9.5, mrck-1, fdx-2, simr-1, hex-3, fbxb-85, cup-14, ndub-8, tmie-1, C06A5.3, vps-39, lelo-2, ears-2, uncp-18, prp-19, emb-1, K10D2.5, hsp-60, Y22D7AL.10, F44E5.5,
miz-1, eif-3.B, srz-32, Y25C1A.8, unc-108, nhr-68, H12C20.7, asp-19, unc-85, pkhm-2, F55A11.6, ztf-7, scav-3, rsp-4, ndx-6, rme-4, mdt-19, apb-1, M02F4.2, enee-1, cpt-2, C08F8.9, sms-2, daf-14, rpl-6,
ppm-1.A, C32D5.8, wrt-5, pcn-1, hst-2, rps-23, dpm-3, Y51B9A.5, rps-15A, polh-1, mrpl-28, rbd-1, Y1A5A.1, T23F6.3, C36E8.6, C04A11.5, dnj-9, set-25, hsp-1, clec-196, B0511.11, pie-1, sym-4, mek-5, his-68,
his-67, alg-5, C37A2.8, let-526, Y59A8B.24, Y73B6BL.29, F54D5.7, srt-28, C24B9.3, supr-1, mrpl-55, dnj-28, tomm-20, srh-269, mans-3, dpy-23, fbxb-72, Y94H6A.3, nhr-1, K11D2.4, ogt-1, eef-1A.2, F58D5.5, T13G4.4, pir-2,
lin-59, attf-2, Y47H10A.4, F09G2.2, wve-1, R06C1.4, rpl-37A, bop-1, hsp-12.3, F38E11.9, pabp-2, marc-3, drap-1, vps-72, C17E4.11, zfp-3, ZK1053.2, haf-9, cka-2, ash-2, nosr-1, haf-3, F57A10.2, Y56A3A.7, otub-2,
sec-24.1, C27C12.4, C27C12.1, T13C5.6, C14F11.7, npp-8, Y87G2A.18, Y87G2A.1, pro-1, F13C5.2, met-1, C43E11.12, ubq-2, pde-12, frg-1, ZK1010.2, Y57G11C.5, K12H4.6, chst-1, C41C4.9, arr-1, C06B3.6, lsm-6, ndab-2, vps-60,
F41E6.15, rpl-23A.2, gst-27, gst-26, C34B7.1, mec-6, ints-8, nhr-47, dnj-19, metl-1, ngat-1, Y23H5B.3, vha-12, cyc-1, Y73F8A.26, mdt-6, Y57E12AL.6, Y57E12AL.1, syx-5, W02D3.4, W02D3.13, F55A11.1, F44E7.4, vps-25, Y105C5A.1,
hsp-16.49, hsp-16.11, sdha-1, C53C11.4, hlh-11, aak-2, rps-16, mut-15, fib-1, vps-22, C27F2.9, dbt-1, fbxa-90, efl-1, pdl-1, eef-1B.1, aco-2, swp-1, rpl-23, ppat-1, thoc-7, rpl-29, mai-2, eat-16, B0546.4,
B0513.4, R11.4, rpb-3, pas-4, mdt-1.2, T02E1.2, cept-2, tbc-14, F13H8.2, trap-2, ile-2, hsp-16.1, hsp-3, F46C5.1, cox-6A, gldi-8, sdz-19, swsn-3, Y62F5A.12, rab-7, mex-1, W03C9.5, lin-28, set-26, tsr-2,
mpc-1, Y20F4.8, clu-1, ZK1290.5, prp-40, F55H12.7, czw-1, F20D12.12, Y53G8AM.8, siah-1, cdk-7, C15H9.5, rbm-39, atg-3, top-2, npp-3, T23G11.11, T23G11.1, tyr-5, Y53C12A.6, hrpk-1, asb-2, F17C11.4, W04C9.4, T24D8.6,
spcs-2, prp-8, npp-18, mrg-1, bath-42, spas-1, hrpu-2, ubc-25, C14A11.9, tre-1, dad-1, rpsa-1, rpl-41.2, rpl-41.1, rbg-3, kel-3, gnrr-1, B0393.8, cye-1, F48C1.3, taf-12, npr-23, rpl-31, sac-2, str-52,
srbc-20, rsp-6, Y43F8B.2, C33H5.13, mrps-21, jmjd-1.2, F29B9.11, M03F4.6, nasp-2, C50B6.3, nipi-3, spe-15, wdr-23, lin-66, ruvb-2, T22D1.18, F56C9.10, srv-21, sec-3, cdk-5, F09E5.8, glo-4, pafo-1, dhs-25, D1005.4,
D1005.10, lin-7, Y54G11A.9, Y54G11A.17, elof-1, ubql-1, spin-2, pdi-3, pcf-11, C39E9.8, ppm-2, pkc-3, ttc-4, pcrg-1, ego-1, cdc-14, E04F6.6, C17G10.13, C17G10.1, cyn-10, atx-2, ecps-1, ran-5, R12C12.6, cdc-6,
acin-1, pqn-70, F09C8.2, rpl-14, F32D8.5, F32D8.4, F32D8.14, sti-1, natc-1, dnj-22, pqn-87, nfki-1, gasr-8, F47D12.9, abcf-2, T27E9.2, T07E3.4, K02A6.3, unc-14, wdr-46, sor-3, F46H5.2, F02C12.3, pcyt-2.1, cgh-1,
T24B8.3, C07H6.9, F26F12.2, eri-5, spk-1, rheb-1, B0464.9, cebp-1, gpb-1, F44E5.17, pqn-39, fkb-6, F54F2.6, F31D4.2, ubxn-3, ubc-6, tos-1, aka-1, pcaf-1, K05C4.7, sri-5, rsr-1, rbr-2, mekk-3, spd-5,
npp-6, rbm-25, W04D2.4, T28H10.1, unc-16, glit-1, dnj-14, txdc-9, popl-1, mrps-17, rnf-121, gcy-33, Y48C3A.20, cpr-9, C16C10.4, C36E6.2, rab-14, pbs-1, K08D12.3, T14G11.1, nxt-1, arrd-19, F35F10.1, unc-112, mgrn-1,
zip-2, F44E5.4, tmed-10, slrp-1, H14E04.2, spat-3, ftt-2, kin-29, tag-65, ccz-1, smu-1, mrps-7, grk-1, ahsa-1, Y57G11C.3, F19C6.2, C01G10.7, jhdm-1, daf-19, cls-2, R107.5, oga-1, cyn-3, imp-2, hsp-16.41,
hsp-16.2, enpl-1, aakg-5, unc-37, his-62, his-61, vha-8, unc-116, C17H12.2, H37A05.4, rpl-5, col-38, rpl-13A, lias-1, usp-4, F28C10.3, T10B5.3, nhr-48, tent-5, rpl-28, mrpl-49, fbxl-4, zfyv-19, H05C05.2, C14B9.3,
rps-4, Y43B11AR.3, nhr-35, sdc-2, npp-14, jun-1, cel-1, C16D2.1, Y75B12B.11, ucr-2.2, T26G10.1, crt-1, mif-3, hmgs-1, col-72, F25B4.4, F13G3.10, C15C6.3, gei-4, T27A3.8, maa-1, ZK632.9, ZK632.10, C18D11.3, W01D2.3,
nucb-1, ndus-8, Y43F4A.4, F53C3.6, Y39E4B.6, Y105E8A.14, din-1, clec-47, rps-13, nfx-1, syf-2, K04G7.1, xbp-1, vps-51, srh-2, rab-5, nmat-2, lin-35, T10B11.6, snrp-40.1, F08G12.3, lnkn-1, famh-136, rde-2, pfd-6,
klp-18, cogc-2, lab-2, meic-1, F10E9.7, F10E9.5, F10E9.4, C18B12.4, twf-2, mev-1, ced-9, T07C4.12, eif-2Bgamma, Y71G12B.13, F35A5.8, sucl-1, nol-56, ccar-1, his-65, his-57, his-47, B0348.10, W03H9.2, phip-1, cpf-2,
cids-2, scyl-1, nra-3, Y71F9AL.8, K07C5.13, F53C11.5, twk-5, lin-40, thum-1, D2096.7, C32D5.11, rpl-21, pole-3, C14B9.10, pqn-59, ugt-24, F55H12.2, C49A9.6, zip-1, evl-14, dcn-1, cpz-1, immt-1, wee-1.3, ZK1098.12,
Y53C12A.11, F14E5.8, rps-3, sna-3, fahd-1, ZK688.5, lin-36, cfim-2, nlp-33, klp-13, W09G10.9, T19C4.24, emr-1, F55C5.17, seip-1, chmp-7, spig-18, dcp-66, W06H8.6, C04A2.15, rpl-9, lpd-7, elk-2, dpy-27, nol-10,
nhr-119, cec-5, F21C10.10, best-18, mes-2, Y39G10AR.11, Y48G10A.2, F27D4.7, F27D4.4, snrp-3, phb-2, syd-2, acy-1, R13A5.7, sas-4, F10E9.11, F10E9.10, nduf-2.2, dlc-1, C33A11.2, mpk-2, ZK470.2, M04B2.4, unc-76, epc-1,
Y111B2A.12, urm-1, tatn-1, taf-11.3, nog-1, T07A9.15, vha-15, F48G7.4, ahcy-1, kgb-1, hrpa-1, W05H12.4, T07A9.12, C01A2.1, akt-2, Y71H2AM.3, dhhc-3, clec-223, C06B3.7, his-6, his-5, unc-23, lin-49, npp-20, hxk-3,
ZC204.13, gsa-1, ddx-23, Y62H9A.7, lin-23, mfsd-13.1, imb-1, irld-1, B0205.9, nhj-1, ceh-20, atg-9, egl-4, hel-1, C26D10.4, pqn-21, R02F2.1, C37C3.9, C37C3.2, C37C3.18, usp28, fzr-1, acbp-6, sir-2.2, his-66,
his-58, ucr-1, his-9, his-26, his-25, his-14, his-13, his-10, ddx-15, C33A12.4, C33A12.3, his-32, his-31, wbp-4, gfi-3, cnnm-2, R04E5.9, M163.8, F56G4.6, rpl-38, trr-1, C47D12.2, ife-3, fbxa-221, cct-7,
T10B5.4, acs-2, Y71H2B.8, prel-3, swsn-7, hsp-25, rps-17, Y53G8AM.2, rfgp-1, sas-5, piit-1, nhr-142, aha-1, F44E7.9, C25A1.15, sop-3, gpa-7, rpt-2, rps-21, glr-6, aps-1, nduf-11, wts-1, nlp-76, his-50,
his-49, his-28, his-27, T20F10.2, R05D7.2, K06C4.1, F07B7.8, myrf-1, his-48, unc-115, K07C5.3, wshc-2, dpy-11, hpo-29, T07F10.3, C01C4.3, smg-8, fmo-2, Y71G12B.35, wrb-1, rgs-6, Y50D4A.4, dyci-1, F26F2.7, rpt-4,
nfyc-1, Y97E10AR.1, imp-3, F13A7.14, C06A6.2, ZK1321.4, ubq-1, tin-9.2, exos-4.1, dli-1, umps-1, ska-1, Y41C4A.22, Y106G6H.16, F31E3.6, pinn-1, crh-1, Y38E10A.24, pmp-2, F22D3.4, srpa-68, srh-16, sftb-1, cmk-1, R10E4.1
